# HDMs demethylate histones

Organism: Homo sapiens
Source: Harmonizome dataset Reactome Pathways 2024
Set type: pathway
Association: protein-pathway associations from curated pathways
Measurement: association by literature curation

Genes (26):
ARID5B, H3C15, H3C8, H4C1, JMJD6, KDM1A, KDM1B, KDM2A, KDM2B, KDM3A, KDM3B, KDM4A, KDM4B, KDM4C, KDM4D, KDM5A, KDM5B, KDM5C, KDM5D, KDM6A, KDM6B, KDM7A, PHF2, PHF8, RIOX2,
UTY

Link: https://reactome.org/PathwayBrowser/#/R-HSA-3214842
